Griscelli syndrome type 2
Danio rerio, Alliance of Genome Resources disease annotations

A Griscelli syndrome characterized by silvery gray sheen of the hair, hypopigmentation of the skin and immunodeficiency with or without neurologic impairment that has material basis in mutation in the RAB27A gene on chromosome 15q21.3.

Identifier: DOID:0060833
Synonyms: Griscelli-Prunieras syndrome type 2; Griscelli-Pruniéras syndrome type 2; Griscelli syndrome with hemophagocytic syndrome; GS2; hypopigmentation-immunodeficiency with or without neurologic impairment syndrome; PAID syndrome
Parent terms: is a Griscelli syndrome
Evidence codes: IEA electronic annotation

Associated genes (1):
- rab27a (RAB27A, member RAS oncogene family): implicated via orthology, IEA based on RAB27A (Hsa)
